Disease: autosomal recessive distal hereditary motor neuronopathy
Species: Mus musculus
Database: Alliance of Genome Resources disease annotations
Description: A spinal muscular atrophy that has material basis in autosomal recessive inheritance.
Identifier: DOID:0111197
Synonyms: autosomal recessive distal spinal muscular atrophy
Parent terms: is a autosomal recessive disease; is a spinal muscular atrophy
Child terms with annotated genes: autosomal recessive distal hereditary motor neuronopathy 6 (1); autosomal recessive distal hereditary motor neuronopathy 7 (1); autosomal recessive distal hereditary motor neuronopathy 8 (1); autosomal recessive distal hereditary motor neuronopathy 9 (1); autosomal recessive distal hereditary motor neuronopathy 10 (1); autosomal recessive distal hereditary motor neuronopathy 1 (1); autosomal recessive distal hereditary motor neuronopathy 2 (1); autosomal recessive distal hereditary motor neuronopathy 4 (1); autosomal recessive distal hereditary motor neuronopathy 5 (1)
Evidence codes: IEA electronic annotation

Associated genes (1):
- Rtn2 (reticulon 2 (Z-band associated protein)): implicated via orthology, IEA based on RTN2 (Hsa)

Further genes annotated to more specific terms (9):
- Coq7 (demethyl-Q 7)
- Dnajb2 (DnaJ heat shock protein family (Hsp40) member B2)
- Ighmbp2 (immunoglobulin mu DNA binding protein 2)
- Plekhg5 (pleckstrin homology and RhoGEF domain containing G5)
- Reep1 (receptor accessory protein 1)
- Sigmar1 (sigma non-opioid intracellular receptor 1)
- Sord (sorbitol dehydrogenase)
- Vrk1 (vaccinia related kinase 1)
- Vwa1 (von Willebrand factor A domain containing 1)
